IRAK3 (interleukin 1 receptor associated kinase 3)
Homo sapiens, KEA3, PhosphoNetworks.rawKSI library

Content: substrates found on protein microarrays (PhosphoNetworks)

Substrates (138):
SSBP4 HAGH LIG1 ZMYM3 SARS1 SRRM3 EIF2AK2 PRNP ANKRD1 EXOSC8 ETS1 EIF4A2 ZSCAN20 EXOSC7 KCNIP1 POU6F1 GADD45A ZC3H7A NOL7 EIF4B CNOT10 SOX10 MTA1 GPBP1L1 RNH1
MLX SNCA ZNF597 OLIG3 NDUFB4 NOC2L MAGEA9 FGR PQBP1 CRY1 TIMM23 CSDE1 ERCC6L CSDC2 MITF RNF141 MAPK12 POLR1H OTUD7B FBP1 RAD51B IL17B THUMPD1 MAGEA2B TERF2IP
TRIM28 STUB1 XRCC4 CC2D1A MDM4 ZDHHC11 MAGEB6 MYRF VAMP3 CTTN UHMK1 TOX PMS2P3 ZNF502 CENPS TREX1 ACAP2 PSMA6 KHDRBS2 COPS6 LAS1L RAG2 SSX2 CHGB EZH1
FAM110D MDM2 ARHGAP20 SNUPN FIP1L1 LRRFIP1 RBM46 LZTFL1 PSPC1 CD99L2 CEP43 RBM17 FOXN3 RUNX1T1 PPIE WWP1 ERAL1 PPP1R13L MED28 R3HDM2 PINX1 TERF1 ZNF519 NUDC UBXN1
NFATC4 KDM5D ATP5MF SRA1 DDX39A EXOSC3 RBBP4 ZHX1 TFPT MAPK7 KHDC4 AKT3 PRMT6 PGM1 NCOA4 SSBP3 NACC2 HDAC3 TSC22D3 MBNL3 CSRP3 MT-CO1 ABI2 RBM4B DSE
XPA C19orf25 TBX20 NABP1 MRPL10 DHX29 ETV7 NRIP2 PRKAR1A CIRBP EIF4A3 BCL3 EIF4H
